Set: MRAS
Species: Homo sapiens
Database: Harmonizome dataset Pathway Commons Protein-Protein Interactions
Description: muscle RAS oncogene homolog. This gene encodes a member of the Ras family of small GTPases. These membrane-associated proteins function as signal transducers in multiple processes including cell growth and differentiation, and dysregulation of Ras signaling has been associated with many types of cancer. The encoded protein may play a role in the tumor necrosis factor-alpha and MAP kinase signaling pathways. Alternatively spliced transcript variants encoding multiple isoforms have been observed for this gene. [provided by RefSeq, Nov 2011] (NCBI Entrez Gene Database, 22808)
Link: http://www.ncbi.nlm.nih.gov/gene/22808
Set type: interacting protein
Association: protein-protein associations from low-throughput or high-throughput protein-protein interaction data
Measurement: association by data aggregation

Genes (52):
STAT4 RASA4 PIK3C2A RASIP1 RAF1 RAPGEF6 SHOC2 PIK3CB ERBB2 SHC2 RALGDS STAT2 RASA1 EGFR STAT1 PIK3CD SHC3 STAT5A NF1 PIK3C3 ERBB3 RASA2 GAB3 PLXNB1 PIK3R5
STAT3 DAB2IP PIK3C2B RAC1 RASAL2 PLCG2 SOS1 SOS2 PIK3CG RASA4B RAC2 PIK3CA GAB1 PLCG1 STAT5B RAPGEF5 GAB2 SHC1 STAT6 UBC BRAF ERBB4 AFDN ELOC RASSF5
GRAP HUWE1
